establishment of epithelial cell apical/basal polarity
Danio rerio, Gene Ontology annotations

The specification and formation of the apicobasal polarity of an epithelial cell.

Identifier: GO:0045198
Parent terms: is a polarized epithelial cell differentiation; is a establishment of apical/basal cell polarity; is a establishment or maintenance of epithelial cell apical/basal polarity; is a establishment of epithelial cell polarity
Aspect: biological process
Evidence codes: IBA biological aspect of ancestor; IMP mutant phenotype

Genes annotated directly (4):
- cdh2 (cadherin 2, type 1, N-cadherin (neuronal)): acts upstream of or within, IMP PMID:19759292
- cldn7b (claudin 7b): acts upstream of or within, IMP PMID:31887432
- fn1a (fibronectin 1a): acts upstream of or within, IMP PMID:15030760
- myo9aa (myosin IXAa): involved in, IBA
